Organism: Saccharomyces cerevisiae S288C
Source: Alliance of Genome Resources disease annotations
Evidence codes: IEA electronic annotation

Associated genes (1):
- PEP4 (proteinase A): marker via orthology, IEA based on REN (Hsa)

Disease: human cytomegalovirus infection
A viral infectious disease that has material basis in Human betaherpesvirus 5 (Cytomegalovirus humanbeta5).
Identifier: DOID:0080827
Parent terms: is a Cytomegalovirus Infections
